# TRAF4

Organism: Homo sapiens
Source: miEAA, miRTarBase mature

microRNAs (8):
hsa-miR-320a-3p hsa-miR-92a-3p hsa-miR-29a-3p hsa-miR-183-5p hsa-miR-4284 hsa-miR-16-5p hsa-miR-221-3p hsa-miR-605-5p
